Organism: Sus scrofa
Source: Gene Ontology annotations
Aspect: biological process
Evidence codes: IBA biological aspect of ancestor; IEA electronic annotation

Genes annotated directly (2):
- MTTP (microsomal triglyceride transfer protein): involved in, IBA
- OLR1: involved in, IBA

Genes annotated directly: involved in, IEA (10):
APOA1, APOA2, APOA4, APOA5, APOC3, APOE, APOL6, APOLD1, LOC100156062, LOC106510284

Further genes annotated to more specific terms (6):
APOC2 CTSD GLUL INS SAMD1 SELENOK

GO term: lipoprotein metabolic process
The chemical reactions and pathways involving any conjugated, water-soluble protein in which the covalently attached nonprotein group consists of a lipid or lipids.
Identifier: GO:0042157
Synonyms: lipoprotein metabolism
Parent terms: is a protein metabolic process
Child terms with annotated genes: lipoprotein biosynthetic process (4); lipoprotein catabolic process (2); lipoprotein modification (1)
